monoatomic ion transport
Homo sapiens, Gene Ontology annotations

The directed movement of a monoatomic ion into, out of or within a cell, or between cells, by means of some agent such as a transporter or pore. Monatomic ions (also called simple ions) are ions consisting of exactly one atom.

Identifier: GO:0006811
Parent terms: is a transport
Child terms with annotated genes: monoatomic cation transport (782); monoatomic anion transport (146); monoatomic ion transmembrane transport (838)
Aspect: biological process
Further genes annotated only to more specific terms: 710
Evidence codes: IDA direct assay; IEA electronic annotation; ISS sequence or structural similarity; NAS non-traceable author statement; TAS traceable author statement

Genes annotated directly (21):
- NHERF4 (NHERF family PDZ scaffold protein 4): involved in, NAS PMID:11950846
- PLP2 (proteolipid protein 2): involved in, TAS PMID:9124532
- CHRNA2 (cholinergic receptor nicotinic alpha 2 subunit): involved in, NAS PMID:8906617; IEA
- ATP11B (ATPase phospholipid transporting 11B (putative)): involved in, NAS PMID:11790799
- CHRNA7 (cholinergic receptor nicotinic alpha 7 subunit): involved in, NAS PMID:8906617; IEA
- CHRNA3 (cholinergic receptor nicotinic alpha 3 subunit): involved in, NAS PMID:8906617; IEA
- LASP1 (LIM and SH3 protein 1): involved in, ISS; IEA
- GLRA1 (glycine receptor alpha 1): involved in, IDA PMID:2155780; IEA
- CHRNB2 (cholinergic receptor nicotinic beta 2 subunit): involved in, NAS PMID:8906617; IEA
- TRPA1 (transient receptor potential cation channel subfamily A member 1): involved in, TAS PMID:10066796; IEA
- SLC12A5 (solute carrier family 12 member 5): involved in, IDA PMID:12106695; IEA
- ATP1A4 (ATPase Na+/K+ transporting subunit alpha 4): involved in, NAS (occurs in brain pericyte; occurs in blood brain barrier; occurs in plasma membrane) PMID:30280653
- WNK1 (WNK lysine deficient protein kinase 1): involved in, ISS; IEA
- KCNJ1 (potassium inwardly rectifying channel subfamily J member 1): acts upstream of or within, IDA PMID:21081491
- SLC12A6 (solute carrier family 12 member 6): involved in, IDA PMID:10187864; IEA
- CHRNB4 (cholinergic receptor nicotinic beta 4 subunit): involved in, TAS PMID:8906617; IEA
- GLRB (glycine receptor beta): involved in, IDA PMID:8717357; IEA
- CHRNA4 (cholinergic receptor nicotinic alpha 4 subunit): involved in, NAS PMID:8906617; IEA
- GABRB1 (gamma-aminobutyric acid type A receptor subunit beta1): involved in, IEA; ISS
- P2RX1 (purinergic receptor P2X 1): acts upstream of or within, IDA PMID:8834001 | involved in, IEA
- AKAP7 (A-kinase anchoring protein 7): involved in, TAS PMID:9545239

Genes annotated directly: involved in, IEA (186):
CACNA1A, CACNA1B, CACNA1C, CACNA1D, CACNA1E, CACNA1F, CACNA1G, CACNA1H, CACNA1I, CACNA1S, CATSPER1, CATSPER2, CATSPER3, CATSPER4, CFTR, CHRFAM7A, CHRNA1, CHRNA10, CHRNA5, CHRNA6, CHRNA9, CHRNB1, CHRNB3, CHRND, CHRNE,
CHRNG, CNGA1, CNGA2, CNGA3, CNGA4, CNGB1, CNGB3, FXYD1, FXYD2, GABRA1, GABRA2, GABRA3, GABRA4, GABRA5, GABRA6, GABRB2, GABRB3, GABRD, GABRE, GABRG1, GABRG2, GABRG3, GABRP, GABRQ, GABRR1,
GABRR2, GABRR3, GLRA2, GLRA3, GRIA1, GRIA2, GRIA3, GRIA4, GRID1, GRID2, GRIK1, GRIK2, GRIK3, GRIK4, GRIK5, GRIN1, GRIN2A, GRIN2B, GRIN2C, GRIN2D, GRIN3A, GRIN3B, HCN1, HCN2, HCN3,
HCN4, HTR3A, HTR3B, HTR3C, HTR3D, HTR3E, HVCN1, ITPR1, ITPR2, ITPR3, KCNA1, KCNA10, KCNA2, KCNA3, KCNA4, KCNA5, KCNA6, KCNA7, KCNB1, KCNB2, KCNC1, KCNC2, KCNC3, KCNC4, KCND1,
KCND2, KCND3, KCNE1, KCNE2, KCNE3, KCNE4, KCNE5, KCNF1, KCNG1, KCNG2, KCNG3, KCNG4, KCNH1, KCNH2, KCNH3, KCNH4, KCNH5, KCNH6, KCNH7, KCNH8, KCNMA1, KCNQ1, KCNQ2, KCNQ3, KCNQ4,
KCNQ5, KCNS1, KCNS2, KCNS3, KCNU1, KCNV1, KCNV2, NALCN, P2RX2, P2RX3, P2RX4, P2RX5, P2RX6, P2RX7, PLLP, RYR1, RYR2, RYR3, SCN10A, SCN11A, SCN1A, SCN2A, SCN3A, SCN4A, SCN5A,
SCN7A, SCN8A, SCN9A, SFXN1, SFXN2, SFXN3, SFXN4, SFXN5, SLC12A1, SLC12A2, SLC12A3, SLC12A4, SLC12A7, SLC12A8, SLC12A9, SLC9C1, TMEM266, TPCN1, TPCN2, TPTE, TPTE2, TRPC4, TRPC5, TRPM1, TRPM2,
TRPM3, TRPM4, TRPM5, TRPV1, TRPV2, TRPV3, TRPV4, TRPV5, TRPV6, TSPO, ZACN

Shown not to apply (1):
- AQP11 (aquaporin 11): involved in, IDA PMID:16650285
